Organism: Rattus norvegicus
Source: Gene Ontology annotations
Aspect: biological process
Evidence codes: IBA biological aspect of ancestor; IDA direct assay; IEA electronic annotation; IEP expression pattern; ISO sequence orthology; ISS sequence or structural similarity

Genes annotated directly (8):
- Naa80 (N(alpha)-acetyltransferase 80, NatH catalytic subunit): involved in, IBA; IEA; ISO
- Was (WASP actin nucleation promoting factor): involved in, IEA; ISO
- Coro1a (coronin 1A): acts upstream of or within, ISO
- Brk1 (BRICK1 subunit of SCAR/WAVE actin nucleating complex): involved in, IBA
- Cit (citron rho-interacting serine/threonine kinase): involved in, IDA PMID:14595335
- Arhgap35 (Rho GTPase activating protein 35): involved in, ISS; IEA; ISO
- Rhoa (ras homolog family member A): involved in, IEP PMID:17562852
- Swap70 (switching B-cell complex subunit SWAP70): involved in, ISO

Further genes annotated to more specific terms (144):
4933400A11Rik Abitram Actn2 Actr3 Add1 Add2 Add3 Alox15 Arf6 Arfgef1 Arhgap18 Arhgap28 Arhgap40 Arpc2 Arpc5 Arpc5l Avil Bag4 Baiap2 Baiap2l1 Bbs4 Bin1 C3h15orf62 Capg Capn1
Capza1 Capza2 Capza3 Capzb Carmil1 Carmil2 Ccl11 Ccl21 Ccl24 Cdc42ep1 Cdc42ep2 Cdc42ep4 Cfl1 Cfl2 Cotl1 Cracd Csf3 Cttn Cyfip1 Cyfip2 Cyria Cyrib Daam2 Dbn1 Dbnl
Dlg1 Dstn Eln ENSRNOG00000068258 Eps8 Esam Evl F2rl1 Fchsd1 Fchsd2 Fer Fhod3 Flii Fmn1 Gba2 Grb2 Gsn Hax1 Hcls1 Hip1r Icam1 Kank1 Kank2 Kank3 Kank4
Kirrel1 Lats1 Lima1 Lmod1 Lmod2 Lmod3 LOC102551431 Map3k1 Mk1 Mkks Mlst8 Mrtfa Mtor Mtpn Myadm Myo1c Nck1 Nck2 Nckap1 Nckap1l Nphs1 Pak3 Pdxp Pecam1 Pfn1
Pfn2 Pfn3 Pik3ca Pik3r2 Plek Plekhg2 Plekhh2 Ppp1r9a Prex1 Prkcd Prkce Ptk2b Pycard Rac1 Rasa1 Rdx Rictor Scin Sema5a Sh3bp1 Shroom2 Slit2 Snx9 Specc1l Ssh1
Ssh2 Ssh3 Svil Tlr2 Tmod1 Tmod2 Tmod3 Tmod4 Tmsb15b2 Tmsb4x Tpm1 Twf1 Twf2 Vasp Vil1 Vill Washc1 Washc2c Wdr1

GO term: regulation of actin polymerization or depolymerization
Any process that modulates the frequency, rate or extent of the assembly or disassembly of actin filaments by the addition or removal of actin monomers from a filament.
Identifier: GO:0008064
Parent terms: is a regulation of actin filament length; is a regulation of actin filament organization
Regulates: regulates actin polymerization or depolymerization
Child terms with annotated genes: regulation of actin filament polymerization (132); regulation of actin filament depolymerization (50)
